Organism: Mus musculus
Source: DIANA-TarBase v9 (part 2 of 2)

Targets supported by RNA-Seq, continued:
Nqo1, Nr1d1, Nrxn2, Nsmaf, Ntf5, Nudt16, Nuf2, Oaf, Ocln, Ogfod1, Oma1, Or4c12, Or4c58, Orai2, Oscp1, Otub2, Pabir2, Pabpc1l, Pabpc4l, Pabpc6, Pank1, Paqr4, Pard6b, Parpbp, Pate14,
Pbx4, Pcdhb10, Pcdhb12, Pcdhb15, Pcdhb2, Pcmtd1, Pctp, Pdcd5, Pde1b, Pde7a, Pdia4, Pdk2, Pdk3, Pdzd9, Pet117, Pex26, Pfkfb1, Pgap6, Pgk1, Pgpep1, Phactr2, Phf11d, Phf6, Phf7, Phgdh,
Pierce2, Piga, Pkp3, Pla2g4b, Pla2g4c, Plcxd2, Plekha5, Plekhg1, Plekhh1, Plppr3, Plxnc1, Poglut1, Pola1, Pold4, Polm, Polr1has, Polr2d, Pot1a, Pot1b, Ppfia3, Ppl, Prcp, Prdx6b, Prelp, Prkag3,
Prkdc, Prkra, Prl2c3, Prorsd1, Prr22, Prr36, Prrt2, Prss27, Ptpn5, Ptx3, Pwwp3b, Pxk, Pygo2, Rab11b, Rab39b, Rab3a, Rab5a, Rac3, Rad1, Rad51ap1, Rangrf, Rap2b, Rapgefl1, Rasl11b, Rasl2-9,
Rb1, Rbks, Rbl1, Rbl2, Rbm14, Rbm48, Rbm4b, Rbmx2, Rbmyf9, Rdh5, Rep15, Resp18, Retnla, Rfc5, Rflnb, Rftn2, Rgcc, Rgs17, Rgs5, Rilp, Rimbp3, Rinl, Ripk2, Rmdn2, Rmi2,
Rmnd1, Rmnd5a, Rnf135, Rnf5, Rpa3, Rpgrip1l, Rpl10, Rpl12, Rpl13, Rpl27a, Rpl39l, Rpl5, Rpp21, Rpp40, Rps13, Rps16, Rps20, Rps27a, Rps6, Rpusd2, Rsl1, Rtl1, Rtl9, Rwdd1, Sag,
Sapcd2, Sat1, Sat2, Saxo2, Saysd1, Scarf1, Scd3, Scly, Scnm1, Sdhaf1, Sec61b, Sema3g, Senp7, Septin1, Serp1, Serpinb1b, Sft2d1, Sfxn2, Sgf29, Sgip1, Sh2d3c, Sh2d5, Shbg, Shpk, Siglec1,
Six1, Six5, Ska2, Skida1, Slc15a2, Slc16a9, Slc22a23, Slc23a3, Slc25a29, Slc25a47, Slc25a53, Slc26a11, Slc35a5, Slc35e3, Slc43a3, Slc44a5, Slc6a2, Slc9a9, Slf1, Slfn3, Slfn8, Slx1b, Smad9, Smc4, Smim3,
Smoc1, Smpd5, Snapc5, Snrnp25, Snrpe, Snx11, Snx14, Sp3, Spcs2, Spdya, Spice1, Spmip11, Sptbn2, Stap2, Star, Stard4, Stradb, Sugct, Sult6b1, Sumo3, Sv2c, Sycp1, Sycp2, Sync, Syngr4,
Syt17, Tab3, Tap1, Tapbpl, Tbcel, Tbp, Tbx2, Tdrd9, Tfeb, Thbs1, Thnsl1, Tigd2, Timm21, Tk2, Tle4, Tlr5, Tm6sf2, Tmem106b, Tmem123, Tmem126b, Tmem144, Tmem145, Tmem167, Tmem169, Tmem176a,
Tmem179, Tmem18, Tmem201, Tmem202, Tmem37, Tmem38a, Tmem41b, Tmem59l, Tmem69, Tmem79, Tmem81, Tmem86a, Tmod4, Tmprss6, Tmsb15l, Tmub1, Tnfrsf11a, Tnfrsf11b, Tnfrsf25, Tnnc1, Tnnt3, Top2b, Tppp3, Tprkb, Tra2b,
Trap1a, Trappc2, Trat1, Treml1, Trib3, Trim69, Trim7, Trmo, Trnp1, Trp53rka, Trpm6, Tsen15, Tspoap1, Ttc21b, Ttc32, Ttll1, Ttll13, Ttll3, Ttll6, Tuba1a, Tubb3, Tusc1, Ubald2, Ubash3b, Ube2d1,
Ube2e3, Ube2q2, Ube3d, Ubiad1, Uck1, Ufsp1, Ufsp2, Ulbp1, Ulk3, Unc13d, Unc5b, Uqcrb, Uros, Usp3, Usp32, Uxt, Vav2, Vcan, Vil1, Vmn2r29, Vps9d1, Vrk2, Vsig10l, Vtn, Vwa1,
Wac, Wars2, Wdfy4, Wdr19, Wdr20rt, Wdr76, Wdtc1, Wnt6, Wwc1, Wwox, Wwp1, Xlr, Xndc1, Xntrpc, Yipf2, Ypel2, Zbed4, Zbtb10, Zc2hc1c, Zc3h12a, Zc3h12b, Zdhhc14, Zfand1, Zfhx3, Zfp1,
Zfp113, Zfp120, Zfp212, Zfp260, Zfp273, Zfp276, Zfp296, Zfp319, Zfp367, Zfp418, Zfp442, Zfp455, Zfp458, Zfp51, Zfp521, Zfp53, Zfp534, Zfp579, Zfp59, Zfp607b, Zfp608, Zfp62, Zfp747l1, Zfp772, Zfp780b,
Zfp791, Zfp81, Zfp810, Zfp84, Zfp868, Zfp870, Zfp873, Zfp882, Zfp932, Zfp933, Zfp942, Zfp955b, Zfp971, Zfp980, Zglp1, Zkscan7, Zmym1, Znhit3, Znrf2, Zpbp

Targets supported by RNA-Seq, RPF-Seq (731):
1700003E16Rik, 1700020L24Rik, 1700030J22Rik, 1700037C18Rik, 1700056E22Rik, 1700088E04Rik, 4833420G17Rik, 4933430I17Rik, 5730480H06Rik, 6430571L13Rik, 9130008F23Rik, AA986860, Abcd2, Abhd14b, Acaa1b, Acad10, Acad12, Acat3, Ace, Acsbg1, Acsf2, Acvrl1, Acy3, Adam11, Adam12,
Adamts1, Adamts16, Adra1d, Adss1, Agk, Agpat2, Agtr2, Aicda, Aim2, Akr1c12, Akr1c18, Aldh1a1, Amigo3, Amt, Amz1, Ang2, Angpt2, Angptl4, Angptl7, Ankk1, Ankrd66, Ano3, Ap1g2, Ap3b2, Ap3m1,
Apobec1, Apod, Apol6, Apool, Arhgap18, Arhgap20, Arhgap27, Arhgap6, Arhgdig, Arhgef28, Arhgef39, Arid5b, Asb4, Aspg, Astn2, Atf3, Atp7b, AW146154, Axin2, B3gnt5, BC048507, Bcar3, Bco2, Bdnf, Bet1,
Bhlhb9, Bicdl1, Bnip3, Bora, Brca1, Brca2, Brme1, Btg2, C2cd3, Cacna1a, Calcrl, Calhm5, Camkmt, Camp, Caprin2, Carmil3, Carns1, Casp1, Castor2, Catip, Ccbe1, Ccdc122, Ccdc138, Ccdc17, Ccdc18,
Ccdc30, Ccdc39, Ccdc8, Ccdc89, Ccl11, Ccl17, Ccl8, Ccl9, Ccn1, Ccn5, Ccno, Cd300lb, Cd93, Cdc20, Cdc42se1, Cdh17, Cdk5r1, Cdkn3, Cdnf, Cdrt4, Cebpzos, Celf5, Cenatac, Cenpq, Cep126,
Cep128, Cep295nl, Cep41, Ces1a, Ces1g, Cfap184, Cfap69, Chadl, Chrnb1, Chst7, Cideb, Cit, Cited2, Cklf, Clcn1, Clec3b, Cnksr3, Coa4, Col15a1, Col17a1, Col2a1, Coq8a, Coxfa4l2, Cpa4, Cracr2b,
Cradd, Creb3l1, Creb3l3, Crebrf, Creld2, Crispld2, Cryba4, Crybg1, Csf2rb, Csrnp1, Cst6, Ctf1, Cxcl5, Cyb561a3, Cyp2f2, D2hgdh, D3Ertd751e, D630033O11Rik, Daglb, Dapk1, Dbp, Ddx11, Def6, Depp1, Dgki,
Dhrs3, Dhtkd1, Dimt1, Dio2, Dkc1, Dlg2, Dlgap2, Dmp1, Dna2, Dnaaf19, Dnai4, Dnaja1, Dnaja4, Dnajb9, Dnajc22, Dnajc28, Dnmt3l, Dock8, Dpf3, Dpyd, Dscc1, Dtl, Dtx4, Dus2, Dusp19,
Dusp9, Dyrk1b, Dzip3, Eef1akmt3, Efhc1, Egln3, Eif1, Eif4a1, Eif5a2, Elmo1, Elovl4, Emid1, Engase, Eno1, Eno1b, Enpp2, Ephx4, Epm2a, Ero1b, Espnl, Esx1, Etv2, Eva1a, Exd1, Eya1,
Eya4, Faah, Fam135b, Fam13a, Fam174c, Fam219a, Fam72a, Fancg, Fbxl20, Fbxl8, Fbxo32, Fbxo47, Fcgr4, Fgd6, Fgf10, Fgl2, Fhl4, Fhod3, Filip1l, Flt1, Fosb, Foxo4, Frmd5, Fsbp, Fstl3,
Fyb2, Galnt10, Galnt4, Gca, Gcnt1, Gdf5, Gdf9, Gdpd2, Gfra1, Ggct, Ggn, Gins1, Gipc2, Gjb3, Gjb4, Glis2, Glo1, Glrx, Gls2, Gm10439, Gm10778, Gm5150, Gmnn, Gng11, Gpcpd1,
Gpr85, Gpr88, Grb14, Gstt1, Gtpbp10, Gys1, H2-Q2, H2-T13, H2-T24, H2ac1, H2bc11, Haus4, Hck, Hells, Henmt1, Hid1, Hinfp, Hmgcs1, Hoxb8, Hoxc5, Hoxd3, Hp, Hpdl, Hsd11b1, Hspa12a,
Hspa8, Hvcn1, Ica1, Id2, Id3, Id4, Idi1, Idua, Ifi207, Ifih1, Ifit2, Igtp, Il16, Il17d, Il17rd, Il1rl1, Il3ra, Immp1l, Irag1, Irf6, Irs1, Isoc2b, Itgb3bp, Itih4, Josd1,
Junb, Kbtbd3, Kbtbd7, Kcnab3, Kcnj2, Kctd7, Kif24, Kif26b, Kitl, Klf11, Klf2, Klf6, Klhl33, Krt7, L3mbtl3, Lacc1, Lamc2, Lars2, Leng9, Lgals7, Lhx8, Lin28b, Lin52, Lins1, Lmbr1l,
Lpar4, Lrp2, Lrrc1, Lrrc20, Lrrc46, Lrriq3, Lrrn3, Lvrn, Lyn, Lynx1, Lyrm4, Mafa, Mafb, Malt1, Mamld1, Map3k13, Map3k8, Mars2, Mcc, Mccc2, Mcm5, Mcm6, Mcm7, Me3, Mettl28,
Mfsd6, Mgarp, Mms22l, Mnd1, Mnmip1, Mob3b, Mob3c, Mok, Morn5, Mplkipl1, Mrgpre, Mrto4, Msh2, Msi1, Msmo1, Mt2, Mtfp1, Mtm1, Mtrf1, Mucl3, Mutyh, Mylip, Mylk2, Mylpf, Nars2,
Nat8, Nat8f1, Nat8f5, Natd1, Ncoa4, Ndufaf2, Ndufaf3, Neb, Nedd9, Nes, Niban3, Ninj1, Nipal1, Nkx3-2, Nlrp1a, Nlrp4e, Nlrp4f, Nmur1, Notch4, Npas2, Npas4, Nr4a1, Nrg1, Nscme3l, Nup35,
Nxf3, Nxph4, Oard1, Olr1, Omd, Ophn1, Opn3, Orc1, Osr2, Ostn, Otud1, Oxnad1, P2ry2, P3h2, P4htm, Palb2, Paox, Papolb, Parp16, Pax3, Pcdh18, Pcdha10, Pcdhb11, Pcdhb18, Pcdhb3,
Pcdhb4, Pcdhb8, Pcdhb9, Pcgf6, Pclaf, Pcsk4, Pdk1, Pdk4, Pdlim1, Pdss1, Per3, Pex11g, Pfkl, Pgm1, Phex, Phf19, Phospho1, Pi16, Pigl, Pigyl, Pim3, Pin1rt1, Piwil2, Pla1a, Plac8,
Plag1, Plau, Pld1, Plekhf1, Plk4, Plp2, Plpp7, Plscr2, Plxna4, Pmel, Pnpt1, Poc1a, Pofut3, Pola2, Pole2, Poln, Polr3g, Ppargc1a, Ppbp, Ppcdc, Ppcs, Pphln1-ps1, Ppm1h, Ppp1r9a, Prim1,
Primpol, Prkx, Prl2c2, Prox2, Prss53, Prtg, Ptgs2, Ptma, Ptpn6, Ptpre, Ptprj, Rab27a, Rab32, Rab42, Rab7b, Rad51, Rassf9, Rdh12, Relt, Rfc3, Rgl3, Rgs16, Rgs4, Rgs9bp, Rhd,
Rhebl1, Rhpn1, Ripor3, Rmi1, Rnasel, Rnf122, Rnf207, Rnf32, Ror1, Rpl37a, Rps12, Rps17, Rps6ka5, Rpusd3, Rrad, Rslcan18, Rtl5, Rtp4, Rubcnl, Rwdd2a, Saa3, Samd9l, Sap25, Sapcd1, Sema3c,
Sema7a, Serpina3i, Serping1, Serpini1, Sertad3, Sesn1, Setd4, Sfmbt1, Sgtb, Sh3tc2, Shroom3, Shroom4, Six4, Skint6, Slc10a6, Slc16a13, Slc25a43, Slc26a2, Slc66a3, Slc6a7, Slc9a4, Slco2a1, Slfn9, Smad3, Smco3,
Snai2, Snx20, Snx32, Soat2, Socs2, Sod2, Sp100, Spag6, Spata33, Spata6, Spata9, Srgap1, Srsf3, Stc1, Steap4, Sult5a1, Supt3, Swap70, Synm, Syt5, Sytl1, Tagln, Tbc1d5, Tbc1d8, Tbxas1,
Tdrp, Tedc2, Tent5b, Tex261, Tfb2m, Tfcp2l1, Tfrc, Thsd4, Tifa, Tigd3, Timp1, Tinf2, Tktl2, Tlr3, Tlr6, Tmem184c, Tmem198b, Tmem218, Tmem41a, Tmem45a, Tmem88, Tmem97, Tmppe, Tmx2, Tnc,
Tnfaip8l1, Tnfrsf23, Tnfrsf4, Tnn, Tnni2, Tnnt2, Tns4, Tob1, Tprg1, Tpt1, Traf3ip3, Trim30a, Trim59, Trim63, Trim68, Trp63, Ttc38, Ttc39a, Ttc41, Ttll11, Tubb2b, Tube1, Tufm, Twist2, Txlng,
Ube2v1, Ubxn2b, Ubxn8, Uchl4, Uevld, Uhrf1, Ung, Upk1a, Uqcc6, Usp13, Vash1, Vegfc, Veph1, Vill, Vma22, Vstm5, Wdr31, Wdr5b, Wdr89, Wdr93, Wfdc12, Xaf1, Xkr8, Xrcc3, Xylb,
Yae1d1, Ypel4, Ywhaz, Zan, Zbtb8os, Zc3h3, Zcchc3, Zfhx2, Zfp1004, Zfp101, Zfp119a, Zfp174, Zfp3, Zfp300, Zfp345, Zfp354b, Zfp386, Zfp40, Zfp518a, Zfp558, Zfp595, Zfp605, Zfp69, Zfp709, Zfp72,
Zfp729a, Zfp759, Zfp760, Zfp763, Zfp764, Zfp773, Zfp781a, Zfp786, Zfp808, Zfp820, Zfp846, Zfp874b, Zfp931, Zfp937, Zfp944, Zfp946, Zfp947, Zfp949, Zfp951, Zfp960, Zfp974, Zfp976, Zfp984, Zfp985, Zfp995,
Zgrf1, Zkscan16, Zmat1, Zmiz1, Zmym6, Zwilch

Targets supported by RPF-Seq (907):
1110059G10Rik, 2310033P09Rik, 4833439L19Rik, 4921524J17Rik, 4931414P19Rik, 9930012K11Rik, A430005L14Rik, Aacs, Aasdh, Abca9, Abcb1a, Abcb1b, Abcb9, Abcd4, Abraxas1, Acsl3, Actg2, Adam5, Adamts10, Adamts6, Adgrd1, Adgrg6, Adhfe1, Agmo, Ago3,
Agrp, Akap17b, Akap6, Aldh1a7, Aldh1l2, Aldh5a1, Alg13, Alg3, Alkbh6, Alkbh7, Alox5ap, Angel1, Angpt4, Angptl6, Ankle1, Ankrd13d, Ankrd24, Ankrd34a, Ankrd9, Apcdd1, Apln, Apol7a, Apon, Aqp11, Aqp2,
Aqp5, Arid3a, Arl10, Arl14epl, Arl6ip1, Armcx6, Arrb1, Arrdc2, Arv1, Asf1b, Aspm, Asxl3, Atg12, Atg14, Atosa, Atp1b2, Atp5mj, Atpaf1, Atrip, Atxn7l2, Aunip, B230217C12Rik, B4galnt1, Bad, Bbc3,
Bbof1, Bbs1, Bcan, Bcl2l12, Bend6, Bhlhe22, Birc3, Bloc1s3, Bmf, Bmper, Bod1, Brdt, Btc, C1qtnf12, C1rl, C1s2, Ca11, Ca5b, Ca6, Calml3, Calr3, Camk2a, Card6, Catsper2, Catsperz,
Ccdc159, Ccdc162, Ccdc171, Ccdc184, Ccdc22, Ccdc25, Ccdc28a, Ccdc51, Ccdc66, Ccdc74a, Ccdc77, Ccdc87, Ccdc88b, Ccdc91, Ccdc92, Ccdc9b, Ccnb2, Ccnd1, Ccnl1, Ccser1, Cct6b, Cd14, Cd200, Cd24a, Cd37,
Cd53, Cdan1, Cdc14a, Cdca7l, Cdh5, Cdin1, Cdk10, Cdk2ap2, Cdkl5, Cenps, Cep19, Cep44, Cep70, Cep72, Cfap100, Cfap45, Cgnl1, Chac2, Chaf1a, Chd1l, Chek1, Chml, Chrd, Chtf18, Ciart,
Cib2, Cirsr, Cldnd2, Clec11a, Clk4, Cmss1, Cnbd2, Cnih2, Cntrob, Coa6, Col8a1, Commd9, Cop1, Cops9, Coq10b, Cpt1a, Crebl2, Creld1, Crls1, Crtc1, Csnk1g1, Ctsw, Cubn, Cxxc4, Cyp2j6,
Cyp2u1, Cyp46a1, Cyren, Cyth4, D430019H16Rik, D630045J12Rik, Daam1, Dand5, Dapp1, Dars2, Dclre1b, Dclre1c, Dcp1b, Dcxr, Ddx10, Deaf1, Dennd1b, Dennd3, Dennd6b, Depdc1a, Depdc1b, Depdc5, Deptor, Dffa, Dffb,
Dgat2, Dgcr8, Dgkh, Dhx29, Dlgap5, Dmpk, Dnaaf2, Dnaaf4, Dnaaf5, Dnai7, Dnajc27, Dpep2, Dpf1, Dph2, Dph7, Dpm2, Dpt, Drc3, Drc8, Duox1, Dusp23, Dusp8, Dync2i2, Dyrk4, Dzank1,
E130308A19Rik, Eapp, Edem1, Eef1g, Eepd1, Efna4, Efnb1, Egf, Ehd3, Ehhadh, Eif1ad, Eif2s3x, Elac1, Elac2, Emc9, Eml5, Endog, Enthd1, Entpd4, Ercc6l, Erf, Etaa1, Exd2, Exo1, Extl1,
F5, F8, Fabp4, Fabp5, Fam117a, Fam120c, Fam162a, Fam171b, Fam185a, Fam193b, Fancd2, Fastkd1, Fastkd2, Fastkd3, Fbl, Fbxl4, Fbxo17, Fbxo25, Fcsk, Fdft1, Ficd, Fign, Fignl2, Fjx1, Fli1,
Foxc2, Fsd1l, Ftl1, Fyb1, Gabre, Galc, Gatb, Gbe1, Gcfc2, Gdap1, Gdpd1, Gen1, Gfod1, Ggta1, Gimap6, Gimap9, Gipc3, Glcci1, Glis3, Glrx3, Gm42688, Gm43302, Gm45713, Gna14, Gpank1,
Gpatch3, Gpc3, Gpr161, Gprasp1, Gpx7, Grhl1, Grik5, Guca1a, Gucy1a2, Gxylt1, Gypc, H2-DMa, H2-Q10, H2ac7, H2bc1, H2bc21, H2bc22, Hace1, Hapln4, Hars2, Havcr2, Hax1, Hbegf, Hdac1, Hdx,
Hecw1, Heg1, Hemk1, Hhat, Hic2, Higd1a, Hirip3, Hltf, Hmcn1, Hmgb2, Hmgn5, Hmgxb4, Hoatz, Hoxa3, Hoxa4, Hoxd10, Hspa1a, Hspb7, Htr2a, Icam5, Ice2, Ier3ip1, Ifi205, Ifit1, Ift46,
Ift81, Ikbke, Ikzf5, Il10rb, Il1r2, Il2rg, Il6, Impa2, Inafm1, Ing4, Inka2, Inpp4b, Insl6, Ints3, Invs, Iqcg, Irf3, Irs2, Irx1, Isg15, Itfg2, Itga10, Itga2, Itgae, Izumo4,
Jade2, Jade3, Jam2, Jarid2, Jmjd7, Jpt1, Kat2b, Katnbl1, Kctd14, Kctd21, Kif15, Kifc2, Klf12, Klf15, Klf7, Klhdc1, Klhdc8a, Klk10, Knstrn, Krt10, L2hgdh, Lag3, Lama3, Lama5, Lcorl,
Lmbr1, Lpcat2, Lpin1, Lpin3, Lrguk, Lrmda, Lrr1, Lrrc15, Lrrc32, Lrrc45, Lrrc75a, Lrrn4cl, Lsm1, Lsm6, Lurap1, Ly96, Macir, Magea8, Map3k10, Map3k11, Map6d1, Mapda, Mapkapk3, Mapkapk5, Marchf9,
Masp1, Matcap2, Matn3, Mbd4, Mc2r, Mcam, Mcemp1, Mcm2, Mcm3, Mcrip2, Mdc1, Mdfi, Megf6, Mepce, Mettl2, Mettl23, Mettl6, Mex3b, Mfap4, Mfhas1, Mgat3, Mib2, Mix23, Mkks, Mlh1,
Mmut, Mnt, Mocos, Mocs3, Morn4, Mosmo, Mppe1, Mrgprd, Mrm1, Mrnip, Mrpl41, Mrpl47, Mrpl48, Mrpl51, Msh6, Msln, Mtcl3, Mterf2, Mtf2, Mtg1, Mtg2, Mthfd1l, Mthfd2l, Mthfsl, Mtmr14,
Mxd1, Mybl1, Mycn, Myh11, Nacad, Nadsyn1, Nanos1, Napsa, Nat10, Nat8f4, Nbas, Ndufaf5, Ndufaf6, Nectin2, Nectin4, Neu3, Nfkbia, Nfkbie, Nherf2, Nhsl1, Nid2, Nkapl, Nlk, Nlrc5, Nlrp1b,
Nnmt, Noazfp, Notch1, Npm1, Nr1d2, Nr2c1, Nrgn, Nrm, Nsa2, Nsd1, Nudt6, Nup210, Nupr1, Nxph3, Oasl2, Obi1, Ogfod2, Oip5, Oprl1, Or4f61, Ormdl2, Osbpl6, Osgin2, Otud3, P2rx5,
Pa2g4, Pabpc1, Pag1, Paip2b, Parp14, Parp2, Parp6, Pask, Patj, Pcdh12, Pcdhb17, Pcdhb6, Pcgf5, Pcsk7, Pcx, Pcyox1l, Pde8a, Pdha2, Pdik1l, Pdlim7, Pdp2, Pdx1, Per2, Pex6, Pfkp,
Pgf, Phb1, Phf13, Phf21b, Phf5a, Phka1, Phkg2, Pigv, Pih1d2, Pik3c2b, Pimreg, Pinx1, Pitpnc1, Pkia, Pkmyt1, Pkn3, Pla2g7, Plcd3, Plcl2, Pld2, Plekha8, Plekhm3, Plin3, Plk1, Plscr1,
Plscr4, Pltp, Pmaip1, Pmvk, Pnp2, Pnpla7, Pnpo, Pold1, Polr1b, Polr1g, Polr2c, Polr2h, Polr3h, Pomk, Pou2af3, Ppm1e, Ppox, Ppp1r14b, Ppp1r15a, Ppp1r16a, Ppp1r3b, Ppp1r3c, Ppp1r3f, Ppp2r3c, Prdm9,
Prim2, Prkaa2, Prkcg, Prokr1, Proser1, Proser3, Prpf40b, Prr7, Prss36, Psmb5, Pspc1, Ptcd2, Ptp4a2, Ptpdc1, Ptpn22, Ptrh1, Pts, Pusl1, Pwwp2a, Pyroxd2, Qtgal, Rab3ip, Rad51d, Raet1d, Ramp2,
Rars2, Rasa4, Rasal2, Rassf2, Rassf7, Rax, Rbis, Rbm10, Rbm12b2, Rbm20, Rbmxl1, Rcl1, Recql4, Rexo1, Rfc4, Rffl, Rfxank, Rgs20, Rhbdd3, Rhod, Rilpl2, Rmdn1, Rnd2, Rnf141, Rnf167,
Rnf181, Rnf43, Rp9, Rpa2, Rpl10a, Rpl18a, Rpl24, Rpl28, Rpl35, Rpl36a, Rprm, Rps25, Rrp12, Rrp1b, Rrp7a, Rsl24d1, Rsph3a, Rsph3b, Rtn2, Rttn, Rwdd4a, Rxfp3, Sac3d1, Sarm1, Sc5d,
Scn7a, Scrn1, Scrn3, Sema4g, Sepsecs, Serpina3g, Sertad4, Setd3, Sfpq, Sgms2, Sgo2a, Sgsh, Sh3bp1, Sh3yl1, Shmt1, Siglecg, Slamf8, Slc12a9, Slc14a2, Slc16a4, Slc16a6, Slc18b1, Slc1a7, Slc22a17, Slc22a4,
Slc24a1, Slc27a3, Slc29a2, Slc2a5, Slc35e2, Slc38a9, Slc44a3, Slc49a3, Slc4a11, Slc4a4, Slc6a15, Slc6a6, Slc7a11, Smarce1, Smug1, Snap25, Snapc1, Snrnp35, Snrpb2, Snx16, Snx29, Sord, Sox11, Sox13, Sp110,
Sp140, Sp6, Spa17, Spag4, Spata2l, Spdl1, Speg, Spindoc, Sqle, Srp54a, Srr, Srrm4, Srsf10, Ssmem1, St3gal6, Stard3, Stat2, Sting1, Stk11ip, Stk36, Stmn1, Stoml1, Stx16, Stxbp4, Supt20,
Supt4a, Susd1, Swsap1, Syde2, Synpo2, Szt2, Taf7, Taf7l, Taf8, Tafa1, Tarbp1, Tasl, Tasor, Tbc1d10c, Tbc1d4, Tbccd1, Tbx18, Tcaf2, Tcea3, Tcf7, Tchp, Tcim, Tcta, Tead4, Tecta,
Telo2, Tert, Tfb1m, Tgif2, Tha1, Thap1, Thumpd2, Tia1, Timcc, Timeless, Timm10, Tle6, Tmem117, Tmem121, Tmem138, Tmem140, Tmem141, Tmem154, Tmem177, Tmem200a, Tmem260, Tmem42, Tmem68, Tmem8b, Tmem94,
Tmt1a, Tnfrsf1b, Tob2, Togaram2, Tonsl, Traf6, Traip, Trak1, Trim36, Trim46, Trim56, Trpt1, Tsga10, Tshz1, Tslp, Tspan12, Tspan33, Ttyh1, Tuba1b, Tuba1c, Tuft1, Tvp23a, Twnk, Txlnb, Txnl4b,
Tyk2, Tyro3, Ube2s, Ublcp1, Ubxn2a, Uqcr10, Uqcr11, Usp1, Usp12, Usp21, Ust, Utrn, Vars2, Vax2, Vegfb, Vma21, Vps37d, Vsig10, Vsir, Wbp1, Wdr54, Wdr83, Wdr83os, Whamm, Wnt11,
Wsb1, Xrcc2, Yipf6, Yy2, Zbtb39, Zbtb4, Zbtb40, Zbtb8a, Zc3h8, Zcchc24, Zdhhc1, Zdhhc15, Zdhhc18, Zfas1, Zfp1005, Zfp1006, Zfp382, Zfp39, Zfp422, Zfp438, Zfp459, Zfp474, Zfp512, Zfp516, Zfp524,
Zfp560, Zfp566, Zfp57, Zfp607a, Zfp61, Zfp637, Zfp65, Zfp653, Zfp668, Zfp689, Zfp692, Zfp740, Zfp747, Zfp764l1, Zfp775, Zfp784, Zfp867, Zfp93, Zfp94, Zfp943, Zfp952, Zfp959, Zfp975, Zfp983, Zfp994,
Zfyve27, Zfyve28, Zik1, Zkscan3, Zrsr1, Zscan12, Zup1

Targets supported by Western Blot, qPCR (1):
- Foxa2 (forkhead box A2)

Targets supported by qPCR (1):
Mecp2

microRNA: mmu-miR-124-3p
